axon cytoplasm
Mus musculus, Gene Ontology annotations

Any cytoplasm that is part of a axon.

Identifier: GO:1904115
Synonyms: axoplasm
Parent terms: is a neuron projection cytoplasm; part of axon
Aspect: cellular component
Evidence codes: IEA electronic annotation; ISO sequence orthology

Genes annotated directly (2):
- Dynll1 (dynein light chain LC8-type 1): located in, ISO; IEA
- Zc3h14 (zinc finger CCCH type containing 14): located in, IEA; ISO

Genes annotated directly: located in, ISO (5):
- Dync1i1 (dynein cytoplasmic 1 intermediate chain 1)
- Kif3a (kinesin family member 3A)
- Rangap1 (RAN GTPase activating protein 1)
- Ranbp1 (RAN binding protein 1)
- Bsn (bassoon)

Genes annotated directly: located in, IEA (65):
Actr10, Agbl4, Agtpbp1, Ank3, Ap3b1, Ap3b2, Ap3d1, Ap3m1, Ap3m2, Ap3s1, Ap3s2, Arl8a, Arl8b, Armc10, Armcx1, Armcx2, Armcx3, Armcx6, Bloc1s1, Bloc1s2, Bloc1s3, Bloc1s4, Bloc1s5, Bloc1s6, Caly,
Cttn, Dlg2, Dst, Dtnbp1, Dync1h1, Hap1, Hdac6, Hif1a, Hsbp1, Hspb1, Kif1a, Kif1b, Kif1c, Kif21a, Kif2a, Kif5a, Kif5b, Kif5c, Kifc2, Madd, Map1a, Map6, Mapk8ip3, Mgarp, Ndel1,
Nefh, Nefl, Neto1, Pafah1b1, Rab21, Rab27b, Snapin, Sod1, Spast, Spg7, Sybu, Tmem108, Trak1, Trim46, Uchl1
